histone H3-K9 methylation
Homo sapiens, miEAA, miRPathDB GO Biological process mature

microRNAs (11):
hsa-miR-126-3p, hsa-miR-133b, hsa-miR-148a-3p, hsa-miR-152-3p, hsa-miR-155-5p, hsa-miR-200a-3p, hsa-miR-200b-3p, hsa-miR-200c-3p, hsa-miR-212-3p, hsa-miR-503-5p, hsa-miR-615-3p
